# Delirium

Organism: Homo sapiens
Source: DisGeNET, curated associations
Class: Mental or Behavioral Dysfunction

Associated genes (10):
- APOE (apolipoprotein E): score 0.40; PSYGENET; 5 papers
- IL6 (interleukin 6): score 0.40; PSYGENET; 5 papers
- IGF1 (insulin like growth factor 1): score 0.36; PSYGENET; 3 papers
- SLC6A3 (solute carrier family 6 member 3): score 0.36; PSYGENET; 5 papers
- CXCL8 (C-X-C motif chemokine ligand 8): score 0.34; PSYGENET; 2 papers
- DRD2 (dopamine receptor D2): score 0.32; PSYGENET; 2 papers
- DRD3 (dopamine receptor D3): score 0.32; PSYGENET; 2 papers
- IL1RN (interleukin 1 receptor antagonist): score 0.32; PSYGENET; 2 papers
- TH (tyrosine hydroxylase): score 0.31; PSYGENET; 2 papers
- LIF (LIF interleukin 6 family cytokine): score 0.30; PSYGENET; 3 papers

UMLS: C0011206
